ESR1 (estrogen receptor 1)
Homo sapiens, TransmiR v3, literature

Activated microRNAs (28):
- hsa-mir-497: PMID 27456360
- hsa-mir-19b-2: PMID 19706389
- hsa-let-7c: PMID 25388283
- hsa-mir-575: 293FT;T47D, ChIP, Luciferase reporter assay; PMID 32929377
- hsa-mir-17: PMID 19706389
- hsa-mir-19a: PMID 19706389
- hsa-mir-222: PMID 20388878
- hsa-mir-99a: PMID 25388283
- hsa-mir-19b: PMID 19706389
- hsa-mir-135a-1: MCF-7;HEK-293T, ChIP, Luciferase reporter assay; PMID 29945962
- hsa-mir-363: PMID 19706389
- hsa-mir-190: MDA-MB-231, ChIP; PMID 30658681
- hsa-mir-4324: UM-UC-3, ChIP, Luciferase reporter assay; PMID 30511377
- hsa-mir-425: MCF7, ChIP; PMID 30087366, 23542418
- hsa-mir-26a: MCF-7, ChIP; PMID 37365643
- hsa-mir-92a-2: PMID 19706389
- hsa-mir-221: PMID 20388878
- hsa-mir-1271: T47D, ChIP, Luciferase reporter assay; PMID 30823890
- hsa-mir-92a: PMID 19706389
- hsa-mir-18b: PMID 19706389
- hsa-mir-143: PMID 26311719
- hsa-mir-18a: PMID 19706389
- hsa-mir-145: feedback loop; PMID 26311719
- hsa-mir-20a: PMID 19706389
- hsa-mir-20b: PMID 19706389
- hsa-mir-191: MCF7, ChIP; feedback loop; PMID 30087366, 23542418
- hsa-mir-106a: PMID 19706389
- hsa-mir-125b: PMID 25388283

Repressed microRNAs (5):
- hsa-mir-181b-1: PMID 19826037
- hsa-mir-181a-1: PMID 19826037
- hsa-mir-7: PMID 26931423
- hsa-mir-140: PMID 23060440
- hsa-mir-22: feedback loop; PMID 20180843, 25825815

microRNAs reported both ways (1):
- hsa-mir-21: feedback loop; PMID 19264808, 19826037
